# SRC (SRC proto-oncogene, non-receptor tyrosine kinase)

Organism: Homo sapiens
Source: KEA3, PhosphoSitePlus 2021 library
Content: substrates from PhosphoSitePlus

Substrates (262):
ABL1, ACLY, AFAP1, AGO2, AGTR1, AKAP8, ANXA1, ANXA2, AP2B1, AR, ARAF, ARHGAP35, ARHGAP5, ARHGDIA, ARHGDIB, ARHGEF2, ARHGEF4, ATG9A, ATP1A1, ATXN2L, AURKA, BAIAP2L1, BCAR1, BCKDK, BCLAF1,
BDKRB2, BMX, CACNA1C, CASP8, CASP9, CAV1, CAV2, CBL, CBLC, CCDC88A, CCDC88C, CCR7, CD46, CD93, CDC25A, CDC42, CDCP1, CDH1, CDH2, CDH5, CDK1, CDK4, CDKN1B, CFL1, CHKA,
CHN2, CHRNA7, CLTC, CNKSR1, CNN2, CNN3, CORO7, CTNNB1, CTTN, CYP19A1, DAAM1, DAPK1, DAPP1, DDR2, DGKA, DLG4, DMAP1, DOK1, DVL2, EGFR, ELMO1, EMD, ENG, ERBB2, ESR1,
ETS1, EWSR1, EYA3, EZR, FBXO5, FCRL3, FER, FERMT2, FHIT, FHL1, FHOD1, FIP1L1, FLOT1, FLT4, FOS, FUBP1, FUS, FXN, G3BP1, G6PD, GAB1, GAK, GAPDH, GIT1, GJA1,
GLRB, GRB10, GRIK2, GRIN1, GRIN2A, GRK2, GSN, GTF2I, GUCY1B1, HCN4, HCRTR1, HDAC3, HIPK2, HK1, HK2, HLA-A, HLA-B, HNF4A, HNRNPK, HRAS, HSP90AA1, HSP90AB1, IKBKB, IKBKG, ITGB3,
ITGB7, JUP, KCNA3, KCNB1, KCND3, KCNJ1, KDR, KHSRP, KIF11, KLF16, KRAS, KRT19, L1CAM, LASP1, LDHA, LPP, LRP1, MAPRE1, MAPT, MDM2, MEGF10, MMP14, MPZL1, MUC1, MYH9,
MYLK, NCKIPSD, NDFIP2, NDUFV2, NEDD4, NELFCD, NFE2L2, NOS2, NOXA1, NPHP1, NR1H4, NRAS, OCLN, PAG1, PANX1, PBK, PDHA1, PDPK1, PELP1, PFN1, PIP5K1C, PKD1, PKP3, PLCG2, PLD2,
PLEKHG2, PLSCR1, PPP2CA, PRKCD, PRKD1, PRKD2, PROM1, PTEN, PTK2, PTK2B, PTPN6, PTPRA, PTPRJ, PTTG1IP, PXN, RAB34, RAC1, RACK1, RAF1, RAPGEF1, RBM10, RET, RGS16, RHBG, RHOA,
RHOU, RMDN3, RPS6KA3, RPS6KB2, RRAS, SDC1, SDC2, SDC4, SDCBP, SDHA, SF3B2, SFPQ, SH3GL1, SH3GLB1, SH3PXD2B, SHC1, SHC3, SIRT2, SLC11A1, SLC25A4, SLC6A4, SNCA, SOCS1, SPRY2, SPTAN1,
SRC, SRRT, STAP2, STAT1, STAT3, STAT5A, STAT5B, STING1, SYNJ2, TERT, TFG, TFRC, TGFBR2, THOC5, THRAP3, THRB, TIMP2, TLR3, TNS3, TP53, TP73, TRIM25, TRIP10, TRIP6, TRPV1,
UGT2B7, USP2, VAMP7, VAV3, VIL1, WASF1, WBP2, WNK4, WWOX, XRCC6, YAP1, ZC3H4
